# Nkx6-2 (NK6 homeobox 2)

Organism: Mus musculus
Source: DoRothEA, low-confidence levels D and E
Confidence scale: A (highest, curated) to E (lowest, predicted from motifs or co-expression)

Confidence E, negative mode of regulation (509):
St7, Larp7, 4930550C14Rik, Kif1a, Ptprg, L3mbtl3, Gdf9, Ppp1r3a, Scube1, 4930579F01Rik, Hsd17b11, Plxdc2, Cxadr, Nrxn1, Hycc1, Bcar3, Dhrs7, Col18a1, Esco2, Jhy, Smim20, Ackr4, Cacng7, Serpinb9b, Ifna2,
Abca9, Dlat, Mrgpra1, Acot10, Krtap1-5, Luc7l2, Tpx2, Pbld1, Or10a3b, Irag1, Or5h23, Ifna13, Krtap15-1, Sv2c, Tmx4, Eif3h, Prl, Diaph3, Grap2, Dnaaf11, Numb, Eef2, Atp6v0d1, Mrgpra2b, Or5h18,
Ptgs1, Smarca4, Hrh3, Cds1, Tex10, Mrgprx1, Sbf2, Ebpl, Mrgprb4, Cntn2, Ddi2, Rps6ka6, Natd1, Mcm3ap, Alkal2, Elmod1, Gpr137, Rasgrf1, Tram2, Slc5a12, Kcnj10, Tes, Tgm5, Slc6a4, Serpinb3c,
Or5h17, Lama3, Serpinb9g, Or10a48, Lrrc74a, Zfp280d, Capn7, Gabrg1, Hapln1, Dnajc1, Prr5, Gas2l3, Vps13d, Dab1, Hcn1, Dst, Map3k7, Cog3, Atm, Map1lc3a, Zfp608, Mmp1b, Or10a3, Or5l13, Sec23b,
Ptprr, Itgam, Prx, Hikeshi, Ifna11, Mal, Tbck, Cd4, Klhl29, Cpq, Ifna14, Nedd1, Kpna2, Slc35c1, Trappc6b, Mrps28, Anapc1, Pmp2, Pkm, Serpina5, Cfap298, Atosa, Ank3, Fam169a, Slco1b2,
Urgcp, Or2w1, Elp4, Kif20b, Tas2r116, Tmem232, Serpinb9c, Serpinb9e, Cfap300, Pkhd1, Cdk8, Exoc5, Or5h25, Hnrnpr, Lrrn3, Cecr2, Adam10, Plxnc1, Muc5ac, Yap1, Ugp2, Pbld2, Srbd1, Ube2d3, Fam216b,
Defb14, Hook1, Bst2, Drc5, Foxg1, Mttp, Rln1, Arrdc3, Emc1, Maea, Ifna6, Arhgap25, Gfap, Spata13, Tubb4a, Mllt10, Cmtm4, Mag, Pigb, Nbea, Oscar, Enho, Apaf1, Mlxip, Nedd8,
Acad11, Ppfibp2, Ptcd3, Tas2r125, Mrgpra4, Ankrd17, Lcp1, Pcp2, Zfp365, Pccb, Armcx6, CN725425, Ppp1r9a, Gramd2b, Mast4, Clstn3, Supt16, Ttc36, Myzap, Mrgprb3, Tmem263, Ncmap, Chd2, Il1f10, Sytl5,
Prmt8, Tuba1c, Rtn1, Pdzrn4, Gnpnat1, Ttyh1, Mthfd2l, Spry1, Lrif1, Opa3, Pde4b, Or5h22, Zar1l, Ifna1, Sel1l3, Lbx1, Mog, Or8u8, Tirap, Btbd3, Ttc39b, Hoxc12, Ms4a1, Nxt2, Csrp3,
Tas2r115, Mylk, Sptlc2, Plp1, Mdga2, Kras, Tas2r117, Lrrtm3, Smim5, Serpinb9h, Or8s16, Slc35a1, Ak3, Apbb1ip, Hrh1, Zfp622, Macrod2, Ifna12, Sfrp5, Mon2, Cox7b2, Serpinb3d, Etfbkmt, Ncan, Csgalnact1,
Apex2, Wt1, Klk6, Kcnk12, Ifna15, Irx4, Alg6, Lama1, Cstf2t, Mid1, Mobp, Memo1, Sox21, Mgst1, Dhh, Usp47, Or2w1b, Cacnb2, Or5h19, Mt3, Ifna5, Alx3, Anks4b, Tas2r109, Gucy2e,
Chmp7, Or10a3n, 9130008F23Rik, Fkbp1b, Tacc2, Pkib, Rdh13, 4933427D14Rik, Myo1h, Vwa3b, Brwd3, Or5h26, Npvf, Luzp2, Zranb1, Pcdh11x, Dennd1a, Ifna9, Zfr2, Nkain4, Kif2a, Dmd, Scap, Capza2, Mrgpra3,
Mmd2, Sorcs3, Eif3e, Serpinb3b, Rnf149, Pde4d, Abca13, Hdac5, Slc15a5, Dicer1, Ntsr2, Serpinb9f, Mpv17l, Rbl2, Slc12a6, Frmd3, Plekha5, Mtor, Rsf1, Gpr37l1, Tgoln1, Shkbp1, Fscn1, Vps33b, Alkbh5,
Cacna1d, Or4k1, Ifnar1, Ppef1, Cga, Lrig3, Rc3h2, Mrgpra2a, Wfdc2, Ifna16, Aptx, Rap1b, Kpna1, Abi1, Alms1, Cd226, Cep192, Tas2r140, Dnajb14, Zfp655, Slc35b4, Serpina6, Mrgprb1, Hlcs, Tas2r110,
Or5l14, Tagln3, Pola2, Spef2, Pou3f2, Bcas1, Dus4l, Dgcr8, Lpcat2, Sema3d, Fbrs, Thtpa, Uros, Efcab6, Slc26a5, Gcnt2, Tub, Vim, Psmg4, Ppp1r1b, Cfap44, Mrgprx2, Txlnb, Or10a49, Gcgr,
Tas2r113, Col14a1, Trappc13, Cdk2ap1, Snrnp40, Cmtm5, Serpinb9, Hspb3, Mpz, Cntn5, Sult3a1, Gpx8, Mbp, Mtmr4, Kdm1b, Serpinb9d, Sult3a2, Dlc1, Tas2r103, Abt1, Ifnab, Tas2r129, Pcdh18, Fa2h, Pou3f1,
Hagh, Fgr, Eif3f, Azi2, Alg8, Uba3, Tmprss3, Zfp1, Kcnj8, Gadl1, Aatk, Tmod3, Dnah3, Ssr1, Armc3, Capn9, Aard, C1qtnf9, Kif18b, Eps8, Nlgn2, Snx3, Ciapin1, Or10a3m, Myof,
Oc90, Klhl9, Cnr1, Marchf9, Hnf1b, Tac1, Sox2, Myf6, Crym, Smpd2, Tmed5, Hace1, Mc2r, Stam, Acp2, Aifm1, Tnrc6c, Syt10, Cripto, Pelp1, B3gnt4, Stard13, Shld1, Galnt14, Ralgapb,
Tnfaip8l3, Pam, Gtf2b, Zfp65, Moap1, Ncf1, Prtg, Mrgprd, Serpinb3a, Mmp1a, Ifna4, Txnl4b, H4f16, Uba6, Lancl3, Ing1, Sec23a, Ifna7, Serinc1, Ccdc27, Tas2r123, Zc3h12c, Smg1, Mrgprb5, Acot9,
Mrgpra6, Gfral, Rnf125, Npepps, Tmem26, Foxd3, Zfand5, Tut7, Pik3c2g, Mrgprb2, Opalin, Stk40, Nfat5, Rtn4ip1, Pclo, Lca5l, Calcoco1, D130043K22Rik, Phtf1, C1galt1, Celf1, Mrgpra9, Pnn, Fam217a, Stx7,
Cav2, Fam135a, Crls1, Ak5, Mrgprb8, Usp53, Sult5a1, Dlg2, Nexn
